# PMC4657734 F2

Organism: Homo sapiens
Source: Enrichr library PFOCR Pathways 2023
Set type: genes read from a pathway figure of a published paper
Resource: https://pfocr.wikipathways.org/

Genes (15):
- SHH (sonic hedgehog signaling molecule)
- ZEB1 (zinc finger E-box binding homeobox 1)
- SMO (smoothened, frizzled class receptor)
- GLI1 (GLI family zinc finger 1)
- GSK3B (glycogen synthase kinase 3 beta)
- SMAD2 (SMAD family member 2)
- TAFAZZIN (tafazzin, phospholipid-lysophospholipid transacylase)
- SMAD3 (SMAD family member 3)
- FOXA2 (forkhead box A2)
- ZEB2 (zinc finger E-box binding homeobox 2)
- FOXA1 (forkhead box A1)
- SMAD4 (SMAD family member 4)
- FOXC2 (forkhead box C2)
- RBPJ (recombination signal binding protein for immunoglobulin kappa J region)
- LAT (linker for activation of T cells)

Study: PMC4657734
